GO term: positive regulation of antigen processing and presentation of peptide antigen via MHC class II
Species: Mus musculus
Database: Gene Ontology annotations
Description: Any process that activates or increases the frequency, rate, or extent of antigen processing and presentation of peptide antigen via MHC class II.
Identifier: GO:0002588
Synonyms: positive regulation of peptide antigen processing and presentation via MHC class II; up regulation of antigen processing and presentation of peptide antigen via MHC class II; up-regulation of antigen processing and presentation of peptide antigen via MHC class II; upregulation of antigen processing and presentation of peptide antigen via MHC class II
Parent terms: is a positive regulation of antigen processing and presentation of peptide or polysaccharide antigen via MHC class II; is a positive regulation of antigen processing and presentation of peptide antigen; is a regulation of antigen processing and presentation of peptide antigen via MHC class II
Regulates: positively regulates antigen processing and presentation of peptide antigen via MHC class II
Aspect: biological process
Evidence codes: IEA electronic annotation; IMP mutant phenotype; ISO sequence orthology

Genes annotated directly (2):
- Pycard (PYD and CARD domain containing): involved in, IMP PMID:21892172
- Trem2 (triggering receptor expressed on myeloid cells 2): involved in, IEA; ISO
